Organism: Aspergillus nidulans FGSC A4
Source: Gene Ontology annotations
Aspect: molecular function
Evidence codes: IBA biological aspect of ancestor; IEA electronic annotation; ISS sequence or structural similarity

Genes annotated directly (1):
- atg26: enables, IBA; IEA; ISS

GO term: sterol 3-beta-glucosyltransferase activity
Catalysis of the reaction: UDP-glucose + a sterol = UDP + an O-glucosylsterol.
Identifier: GO:0016906
Synonyms: sterol glucosyltransferase activity; sterol:UDPG glucosyltransferase activity; UDP-glucose:sterol glucosyltransferase activity; UDPG:sterol glucosyltransferase activity
Parent terms: is a UDP-glucosyltransferase activity
